TGIF2 (TGFB induced factor homeobox 2)
Homo sapiens, ChEA3, Enrichr query co-occurrence library

Content: the 300 genes that most often appear with the factor in gene lists submitted for enrichment analysis

Co-occurring genes (296):
NCOA3, AURKB, BHLHE40, HOOK2, LRIG1, MYC, SOX4, EGR1, PXDN, CCND1, CELSR1, TGIF1, ITM2C, FOS, POLR1B, SLC7A5, LMNB1, GDF15, KLF6, ZFP36L1, CTDSP2, RRM2, MARCKSL1, CHEK2, CCNA2,
UHRF1, HHAT, CDK6, SGK1, GATD3, DDIT4, ID3, BTG2, PKN1, KLF4, JUN, CDKN1A, BIRC5, ZFP36L2, FANCA, MCM3, DUSP6, CCND2, THBS1, TOP2A, MCM6, CENPF, DDR2, ATF3, MCM7,
CDCA7, CDK1, IER3, NOTCH1, ID1, TRAF3, ENC1, PRNP, VEGFA, PDPK1, MTHFD2, JUNB, TPX2, AURKA, MKI67, PHGDH, SMAD3, UBE2C, EFNA2, DLEC1, PHLDA1, SLC25A21, DUSP5, SOX9, TNFAIP3,
FOSL2, BUB1B, FOXM1, PSAT1, SINHCAF, POLR1G, LONP1, SERPINB8, TXNIP, CDC6, EZR, VIM, IRF1, MYBL2, E2F2, HMGB2, GADD45B, CDCA5, BUB1, HMGA1, FSCN1, BCL2, GNPDA1, DUSP4, CCNB1,
CDC20, KIF2C, RARA, DHRS3, MYB, PLK1, DUSP12, PMEPA1, PIGU, CKS2, DTL, PRC1, MAFF, MCM5, KIF11, CEBPB, RCC2, IGFBP4, MDK, EZH2, SOCS2, ID2, SMIM29, TCF7L1, FZD2,
DLGAP5, TACC3, EGR2, BCL11A, SLC1A5, E2F7, TK1, SOCS3, MCM10, HOOK1, CDCA8, CCN1, SMAD7, LDLR, TMPO, NFKBIA, ABCA1, CXCR4, CDC25A, FADS1, CXXC5, EPHA2, SLC2A1, FZD9, KIF23,
BCL3, CHD6, TPM1, MAD2L1, PTP4A3, TUBB2A, TRIB1, NDRG1, SERPINE1, DNPEP, ASPM, ECT2, KIF20A, HELLS, SERPINE2, CCNB2, CD44, NFKB2, CCN2, ICAM1, H2AX, IRS1, RUNX1, MRTFA, MCL1,
AHNAK, TNFRSF12A, PLPPR3, CNN2, KLF10, PPRC1, NR4A1, TRIB3, E2F1, FOSL1, FGFR1, CHEK1, TGFB2, ADM, HMMR, MELK, IGF2BP3, TIMP3, TCF7L2, TGM2, ETS1, BTG1, E2F3, PBK, NR4A2,
GJA1, BRCA1, SLC2A3, CCL2, CSRP2, MEX3A, NASP, FHL2, ITGA6, ARID5B, TIMELESS, TGFBI, POLR2D, CEP55, FN1, EXO1, PFKFB3, TNS3, STC2, DNMT3A, NUF2, STMN1, AJUBA, BAMBI, ETV5,
LAMC1, PLK2, LFNG, MEST, ZFP36, TEAD2, WEE1, JAG1, PRSS23, BCL6, SPRY1, INSIG1, IGF1R, TSC22D3, B3GNT2, NDC80, PMAIP1, BMF, CXCL10, JARID2, NCAPG, PLAU, NUSAP1, SDC4, TRIP13,
IRS2, STAT1, SACK1D, SERPINH1, SLC38A2, ADGRG1, ATAD2, PTBP1, GSE1, E2F8, HMGA2, CHD7, PATZ1, MYCN, TRIB2, SLC38A1, EGR3, TFRC, ARL4C, INHBB, CBX2, NOLC1, SMOX, TAGLN2, CDT1,
NFKB1, TYMS, FOXP1, FEM1C, CITED2, MYH9, FKBP5, FZD7, MLF2, LAMA5, SLC20A1, DPYSL2, EHD1, CSRNP1, FOXC1, SKP2, LITAF, CEBPD, DDR1, NEK2, JUND
